Organism: Homo sapiens
Source: miEAA, NPInter mature

microRNAs (28):
- hsa-miR-214-3p
- hsa-miR-148b-3p
- hsa-miR-148a-3p
- hsa-miR-4269
- hsa-miR-196a-3p
- hsa-miR-3166
- hsa-miR-1197
- hsa-miR-105-3p
- hsa-miR-452-3p
- hsa-miR-29b-2-5p
- hsa-miR-888-3p
- hsa-miR-1324
- hsa-miR-4500
- hsa-miR-580-3p
- hsa-miR-449b-3p
- hsa-miR-106a-3p
- hsa-miR-202-3p
- hsa-miR-196b-3p
- hsa-miR-4257
- hsa-miR-624-3p
- hsa-miR-490-3p
- hsa-miR-152-3p
- hsa-miR-541-3p
- hsa-miR-539-5p
- hsa-miR-548x-3p
- hsa-miR-98-5p
- hsa-miR-4458
- hsa-miR-3159

microRNA set: ACER2
